Organism: Homo sapiens
Source: Enrichr library Rummagene kinases
Set type: gene sets mined from supplementary tables of open-access papers
Resource: https://rummagene.com/

Genes (15):
PNRC1, SRSF12, ANKRD6, BACH2, LYRM2, CNR1, UBE2J1, GJA10, CASP8AP2, RNGTT, MDN1, RRAGD, GABRR2, PM20D2, GABRR1

Gene set: PMC5189935-pmed.1002201.s013.xlsx-HR HER2- Deletion-6Q15 ERBB2
Study: PMC5189935
